Organism: Homo sapiens
Source: Probes & Drugs

Targets (5):
- FFP: biochemical pActivity 4.55
- MAX (MYC associated transcriptional regulator X): biochemical pActivity 4.48
- MYC (MYC proto-oncogene, bHLH transcription factor): biochemical pActivity 4.48
- SKN-1: biochemical pActivity 4.31
- TGR: biochemical pActivity 4.35

Compound: JY-3-094
